Relations of Homo sapiens TFDP3 in curated interaction databases, through Pathway Commons

TFDP3 interacts with AARSD1 (IntAct) [PMID 25036637]; ACTA2 (BioGRID) [PMID 26186194, 33961781]; AKAP11 (BioGRID) [PMID 26186194]; ALMS1 (IntAct/BioGRID) [PMID 26186194, 28514442, 33961781]; BRCC3 (BioGRID) [PMID 26186194, 33961781]; CACYBP (IntAct) [PMID 25036637]; CCDC88A (IntAct/BioGRID) [PMID 26186194, 28514442]; DHRS9 (BioGRID) [PMID 33961781]; DNAJB5 (IntAct/BioGRID) [PMID 26186194, 28514442, 33961781]; E2F3 (IntAct/BioGRID) [PMID 26186194, 28514442, 33961781]; E2F4 (IntAct/BioGRID) [PMID 26186194, 28514442, 33961781]; ERCC6L (IntAct/BioGRID) [PMID 26186194, 28514442, 33961781]; FAM83H (BioGRID) [PMID 26186194]; HERC1 (IntAct/BioGRID) [PMID 26186194, 28514442, 33961781]; HSD17B7 (BioGRID) [PMID 33961781]; HSF2 (IntAct) [PMID 25036637]; HSP90AA1 (BioGRID) [PMID 22939624]; HSP90AB1 (IntAct) [PMID 22939624]; IQSEC1 (BioGRID) [PMID 26186194, 33961781]; ITPRID2 (IntAct/BioGRID) [PMID 26186194, 28514442, 33961781]; KANK2 (BioGRID) [PMID 26186194]; KCMF1 (IntAct/BioGRID) [PMID 26186194, 28514442]; KIF11 (IntAct/BioGRID) [PMID 26186194, 28514442, 33961781]; LYN (BioGRID) [PMID 23503679]; MARCHF7 (BioGRID) [PMID 26186194].
TFDP3 interacts with MLF1 (IntAct) [PMID 25036637]; MTR (BioGRID) [PMID 33961781]; MYC (BioGRID) [PMID 30415952]; NUDC (IntAct) [PMID 25036637]; NUDCD3 (IntAct) [PMID 25036637]; PHLDB3 (BioGRID) [PMID 26186194]; PLEC (IntAct/BioGRID) [PMID 26186194, 28514442]; POLA1 (BioGRID) [PMID 26186194]; PRKACG (BioGRID) [PMID 33961781]; PRKAR1B (BioGRID) [PMID 33961781]; PRKN (BioGRID) [PMID 35256949]; PTGES3L-AARSD1 (IntAct) [PMID 25036637]; RB1 (IntAct/BioGRID) [PMID 26186194, 28514442, 33961781]; RIC8B (BioGRID) [PMID 26186194, 33961781]; RICTOR (BioGRID) [PMID 33961781]; SGTA (IntAct) [PMID 25036637]; STUB1 (IntAct) [PMID 25036637]; TAF1 (BioGRID) [PMID 33961781]; UBR4 (IntAct/BioGRID) [PMID 26186194, 28514442, 33961781]; ZNHIT2 (IntAct/BioGRID) [PMID 26186194, 28514442, 33961781].